spindle pole
Saccharomyces cerevisiae S288C, Gene Ontology annotations

Either of the ends of a spindle, where spindle microtubules are organized; usually contains a microtubule organizing center and accessory molecules, spindle microtubules and astral microtubules.

Identifier: GO:0000922
Parent terms: is a cellular anatomical structure; part of spindle
Child terms with annotated genes: polar microtubule (3)
Aspect: cellular component
Evidence codes: EXP inferred from experiment; HDA high-throughput direct assay; IBA biological aspect of ancestor; IDA direct assay; IEA electronic annotation

Genes annotated directly (9):
- STU2 (Stu2p): is active in, IBA
- CDC5 (polo kinase CDC5): is active in, IBA | located in, IDA PMID:10594031
- IPL1 (aurora kinase): is active in, IBA
- NNF1 (MIND complex subunit NNF1): located in, EXP PMID:14565975
- MTW1 (MIND complex subunit MTW1): located in, IDA PMID:12455957; EXP PMID:14565975; IEA
- DSN1 (MIND complex subunit DSN1): located in, IDA PMID:12455957; EXP PMID:14565975
- BIM1 (microtubule-binding protein BIM1): located in, IDA PMID:10352017
- KAR3 (Kar3p): located in, HDA PMID:14562095
- NSL1 (MIND complex subunit NSL1): located in, IDA PMID:12455957; EXP PMID:14565975

Genes annotated directly: located in, IEA (16):
APC1, BFA1, BUB2, CDC15, DUO1, FIN1, IBD2, MPC54, NIP100, PAC1, SFI1, SGO1, SLD7, SPC97, SPC98, SPO21

Complexes and other annotated entities (1):
- Kinetochore MIS12 complex: located in, EXP PMID:14565975

Further genes annotated to more specific terms (3):
DAM1, KIP1, STU1
